clobenpropit
Homo sapiens, DSigDB

Evidence: ChEMBL activity

Targets (5):
- CYP3A4 (cytochrome P450 family 3 subfamily A member 4): AC50 1584.89 nM; Potency 1584.9 nM
- CYP2C9 (cytochrome P450 family 2 subfamily C member 9): AC50 12589.2 nM; Potency 12589.3 nM
- CYP1A2 (cytochrome P450 family 1 subfamily A member 2): AC50 15848.9 nM
- CYP2D6 (cytochrome P450 family 2 subfamily D member 6 (gene/pseudogene)): Potency 12589.3 nM; AC50 12589.2 nM
- CYP2C19 (cytochrome P450 family 2 subfamily C member 19): Potency 15848.9 nM; AC50 15848.9 nM
